# Meningococcal Infections

Organism: Homo sapiens
Source: DisGeNET, all sources
Class: Disease or Syndrome

Score 0.3 or more (4):
- CFHR3 (complement factor H related 3)
- CFH (complement factor H)
- ACE (angiotensin I converting enzyme)
- CFD (complement factor D)

Score 0.1 to 0.3 (13):
ALCAM CES1 GRM5 TMPRSS15 MYO16 NUP62 OLA1 PRDM11 ZMIZ1 CNTNAP5 FBXO15 ADAM32 IL4I1

Score below 0.1, mostly text-mined (52):
MBL2, SERPINE1, TLR4, TNF, IL10, C7, IL1A, IL1RN, ST11, IL1B, CD46, TLR2, ABO, CPB2, FCGR2A, FCGR2B, IL4, CFP, FCGR2C, SFTPA2, ADD1, ADRB1, CFB, CEACAM1, SERPING1,
CD14, AP2M1, DEFA4, DEFB1, DHPS, EGFR, F3, GAPDH, CFHR1, IGHA1, IL1R1, CXCL10, MIF, NMB, PC, PLG, RELA, CXCL11, SFTPD, SLC11A1, ALKBH1, C5AR2, BPIFA1, TLR9, ENAH,
C11orf40, SFTPA1

UMLS: C0025303
